cardiac muscle cell apoptotic process
Bos taurus, Gene Ontology annotations

A form of programmed cell death induced by external or internal signals that trigger the activity of proteolytic caspases, whose actions dismantle a cardiac muscle cell and result in its death. Cardiac muscle cells are striated muscle cells that are responsible for heart contraction.

Identifier: GO:0010659
Parent terms: is a striated muscle cell apoptotic process
Aspect: biological process
Evidence codes: IEA electronic annotation

Genes annotated directly (2):
- CTF1 (cardiotrophin 1): involved in, IEA
- NOL3 (nucleolar protein 3): involved in, IEA
